Organism: Mus musculus
Source: MSigDB 2026.2.Mm, BioCarta pathways

Members (28):
- Arhgdib (Rho, GDP dissociation inhibitor beta)
- Bag4 (BCL2-associated athanogene 4)
- Casp2 (caspase 2)
- Casp3 (caspase 3)
- Casp8 (caspase 8)
- Cradd (CASP2 and RIPK1 domain containing adaptor with death domain)
- Dffa (DNA fragmentation factor, alpha subunit)
- Dffb (DNA fragmentation factor, beta subunit)
- Fadd (Fas associated via death domain)
- Jun (Jun proto-oncogene, AP-1 transcription factor subunit)
- Lmna (lamin A)
- Lmnb1 (lamin B1)
- Lmnb2 (lamin B2)
- Map2k4 (mitogen-activated protein kinase kinase 4)
- Map3k1 (mitogen-activated protein kinase kinase kinase 1)
- Map3k7 (mitogen-activated protein kinase kinase kinase 7)
- Mapk8 (mitogen-activated protein kinase 8)
- Pak1 (p21 (RAC1) activated kinase 1)
- Pak2 (p21 (RAC1) activated kinase 2)
- Parp1 (poly (ADP-ribose) polymerase family, member 1)
- Prkdc (protein kinase, DNA activated, catalytic polypeptide)
- Rb1 (RB transcriptional corepressor 1)
- Ripk1 (receptor (TNFRSF)-interacting serine-threonine kinase 1)
- Sptan1 (spectrin alpha, non-erythrocytic 1)
- Tnf (tumor necrosis factor)
- Tnfrsf1a (tumor necrosis factor receptor superfamily, member 1a)
- Tradd (TNFRSF1A-associated via death domain)
- Traf2 (TNF receptor-associated factor 2)

Gene list: BIOCARTA_TNFR1_PATHWAY
TNFR1 Signaling Pathway. TNFR1 (a.k.a. p55, CD120a) is the receptor for TNF(alpha) and also will bind TNF(beta). Upon binding TNF(alpha) a TNFR1+ cell is triggered to undergo apoptosis. This critical regulatory process is accomplished by activating the proteolytic caspase cascade that results in the degradation of many critical cellular proteins.
